GO term: retromer, cargo-selective complex
Species: Dictyostelium discoideum
Database: Gene Ontology annotations
Description: The trimeric subcomplex of the retromer, believed to be closely associated with the membrane. This trimeric complex is responsible for recognizing and binding to cargo molecules. The complex comprises three Vps proteins in both yeast and mammalian cells: Vps35p, Vps29p, and Vps26p in yeast, and VPS35, VPS29 and VPS26A or VPS26B in mammals.
Identifier: GO:0030906
Synonyms: cargo-selective retromer subcomplex; retromer complex, inner shell; retromer CSC; retromer, cargo recognition complex; retromer, CRC
Parent terms: is a membrane protein complex; part of retromer complex
Aspect: cellular component
Evidence codes: IBA biological aspect of ancestor; IEA electronic annotation

Genes annotated directly (2):
- vps26 (vacuolar protein sorting-associated protein 26): part of, IBA
- vps35 (vacuolar sorting protein 35): part of, IEA
